Organism: Homo sapiens
Source: Enrichr library Rummagene transcription factors
Set type: gene sets mined from supplementary tables of open-access papers
Resource: https://rummagene.com/

Genes (9):
PDE7B, PPIL2, CPM, GCC1, LTBR, SEZ6, USP49, POLDIP3, FOXL1

Set: PMC3470785-NIHMS377161-supplement-12.pdf-866-MESP1 MESP1
Study: PMC3470785
